Organism: Homo sapiens
Source: Harmonizome dataset HPO Gene-Disease Associations
Set type: phenotype
Association: gene-phenotype associations by mapping disease genes to disease phenotypes
Measurement: association by data aggregation

Genes (58):
- TCF3 (transcription factor 3)
- LBR (lamin B receptor)
- ABCC6 (ATP binding cassette subfamily C member 6)
- PSMB8 (proteasome 20S subunit beta 8)
- STAT1 (signal transducer and activator of transcription 1)
- TRAF3IP2 (TRAF3 interacting protein 2)
- AK2 (adenylate kinase 2)
- IL17F (interleukin 17F)
- IKBKG (inhibitor of nuclear factor kappa B kinase regulatory subunit gamma)
- MVK (mevalonate kinase)
- UROD (uroporphyrinogen decarboxylase)
- IGHV4-34 (immunoglobulin heavy variable 4-34)
- PDGFRA (platelet derived growth factor receptor alpha)
- CARD9 (caspase recruitment domain family member 9)
- IGHM (immunoglobulin heavy constant mu)
- PRTN3 (proteinase 3)
- BTK (Bruton tyrosine kinase)
- APOA1 (apolipoprotein A1)
- TNFRSF1A (TNF receptor superfamily member 1A)
- COX4I2 (cytochrome c oxidase subunit 4I2)
- GJB4 (gap junction protein beta 4)
- SLC6A19 (solute carrier family 6 member 19)
- SDHC (succinate dehydrogenase complex subunit C)
- KRT5 (keratin 5)
- LYZ (lysozyme)
- FGA (fibrinogen alpha chain)
- CD79A (CD79a molecule)
- SDHB (succinate dehydrogenase complex iron sulfur subunit B)
- PTPN22 (protein tyrosine phosphatase non-receptor type 22)
- CD79B (CD79b molecule)
- WNT10A (Wnt family member 10A)
- STAT3 (signal transducer and activator of transcription 3)
- IL2RG (interleukin 2 receptor subunit gamma)
- CLEC7A (C-type lectin domain containing 7A)
- SDHA (succinate dehydrogenase complex flavoprotein subunit A)
- CTLA4 (cytotoxic T-lymphocyte associated protein 4)
- BLNK (B cell linker)
- BTD (biotinidase)
- MEFV (MEFV innate immunity regulator, pyrin)
- IL17RA (interleukin 17 receptor A)
- MIF (macrophage migration inhibitory factor)
- HLA-DPB1 (major histocompatibility complex, class II, DP beta 1)
- HFE (homeostatic iron regulator)
- LRRC8A (leucine rich repeat containing 8 VRAC subunit A)
- ALAD (aminolevulinate dehydratase)
- LMBRD1 (LMBR1 domain containing 1)
- SPINK5 (serine peptidase inhibitor Kazal type 5)
- IL6 (interleukin 6)
- GLUL (glutamate-ammonia ligase)
- GJB3 (gap junction protein beta 3)
- NOD2 (nucleotide binding oligomerization domain containing 2)
- KIT (KIT proto-oncogene, receptor tyrosine kinase)
- DNASE1L3 (deoxyribonuclease 1L3)
- HLCS (holocarboxylase synthetase)
- LPIN2 (lipin 2)
- PIK3R1 (phosphoinositide-3-kinase regulatory subunit 1)
- IGLL1 (immunoglobulin lambda like polypeptide 1)
- NSDHL (NAD(P) dependent 3-beta-hydroxysteroid dehydrogenase NSDHL)

Gene set: skin rash
Link: http://compbio.charite.de/hpoweb/showterm?id=HP:0000988
